Organism: Homo sapiens
Source: Harmonizome dataset NURSA Protein Complexes
Set type: protein complex
Association: protein-protein complex associations by identification of protein in complex recovered using IP-MS
Measurement: protein complex by immuno-precipitation followed by mass spectrometry

Genes (97):
ABCC6, ACOT8, ACTG1, ACTG2, ADCY7, AHNAK, ALPK3, APBB3, ATP6V1B2, BCR, C4B, CACNA1C, CALM1, CLRN1, CLTC, CNOT12, CTNNA1, DCD, DNMT1, DPH7, DSG1, DSP, EEF1A2, EEF1G, EPRS1,
GAPDH, GEMIN5, GPHN, GRIP2, HIP1R, HNRNPLL, HNRNPU, HRNR, HSP90AB1, HSPA1B, HSPA2, HSPA5, HSPA6, HSPA8, HSPA9, HSPB1, IPO8, KARS1, KDM1A, KIF13B, KIF1A, KIF1B, KIF1C, KIF5B, LYZ,
MAD1L1, MATN2, MYH9, MYL12A, NDRG1, NPM1, NUCLEOLIN, NUMA1, OSBP, PCBP1, PCBP2, PCMT1, PCMTD1, PGAM2, PHLDA1, PLA2G4A, PLEKHA5, PRDX1, PUM3, RAB33B, RAB5C, RARS1, RBBP7, RFC2, RPL11,
RPLP0, RPLP2, RPS3, RRBP1, RRP36, RUVBL2, SIPA1L3, SNIP1, SRRM2, TOP2A, TRIM21, TUBA1C, TUBA3E, TUBB, TUBB2A, TUBB4B, TUBB6, UBQLN1, UBQLN4, VIM, YWHAG, ZMYM2

Gene set: BL4565 (KIF1B)
